linear element assembly
Nakaseomyces glabratus CBS 138, Gene Ontology annotations

The cell cycle process in which linear elements are assembled in association with fission yeast chromosomes during meiotic prophase. Linear element assembly begins with LinE complex formation and ends when LinE complexes are associated with chromatin in structures visible as nuclear foci. A linear element is a proteinaceous scaffold related to the synaptonemal complex.

Identifier: GO:0030999
Parent terms: is a cellular component assembly; is a meiotic cell cycle process; part of homologous chromosome pairing at meiosis
Aspect: biological process
Evidence codes: IEA electronic annotation

Genes annotated directly (1):
- CAGL0L04290g: acts upstream of or within, IEA
